Relations of Homo sapiens NOD2 in MSigDB transcription factor motif sets, through Pathway Commons

NOD2 has its expression controlled by IRF1; RELA.